Gene set: POM33
Organism: Saccharomyces cerevisiae
Source: YeastEnrichr library PPI Hubs BioGRID 2018
Set type: interaction partners of the named gene

Genes (57):
- ATP14 (F1F0 ATP synthase subunit h)
- BFR1 (Bfr1p)
- BPT1 (ATP-binding cassette bilirubin transporter BPT1)
- CMR1 (Cmr1p)
- ELO2 (fatty acid elongase ELO2)
- ELO3 (fatty acid elongase ELO3)
- ERD1 (Erd1p)
- ERV29 (protein ERV29)
- ETR1 (enoyl-)
- GAS3 (putative 1,3-beta-glucanosyltransferase)
- GAS5 (1,3-beta-glucanosyltransferase)
- GOT1 (Got1p)
- GSF2 (Gsf2p)
- IFA38 (ketoreductase)
- KAP104 (Kap104p)
- KAP114 (karyopherin KAP114)
- KAP123 (karyopherin KAP123)
- KAP95 (karyopherin beta)
- LCL2 (Lcl2p)
- LHP1 (tRNA maturation protein LHP1)
- LNP1 (Lnp1p)
- LSM7 (Sm-like protein LSM7)
- MED4 (Med4p)
- MED8 (RNA polymerase II mediator complex subunit MED8)
- NAB2 (mRNA-binding protein NAB2)
- PCS60 (Pcs60p)
- PDI1 (protein disulfide isomerase PDI1)
- PDR12 (ATP-binding cassette multidrug transporter PDR12)
- PDR5 (ATP-binding cassette multidrug transporter PDR5)
- PEX29 (Pex29p)
- PEX30 (peroxisome biogenesis protein)
- PMP1 (proteolipid ATPase)
- PMP2 (proteolipid ATPase)
- POM152 (Pom152p)
- POM33 (nucleoporin POM33)
- PSE1 (importin PSE1)
- QDR1 (multidrug transporter)
- RBG1 (GTP-binding protein RBG1)
- RPS29A (40S ribosomal protein uS14 RPS29A)
- RTN1 (Rtn1p)
- SDC1 (Sdc1p)
- SEC12 (Sar family guanine nucleotide exchange factor SEC12)
- SEY1 (dynamin-like GTPase SEY1)
- SKP1 (SCF ubiquitin ligase subunit SKP1)
- SLX9 (Slx9p)
- SME1 (mRNA splicing protein SME1)
- SND3 (Snd3p)
- SNL1 (Snl1p)
- SPP1 (Spp1p)
- SRP102 (Signal recognition particle receptor subunit beta)
- SSB1 (Hsp70 family ATPase SSB1)
- UBC
- YET1 (Yet1p)
- YIP3 (Yip3p)
- YKE4 (Zn(2+) transporter YKE4)
- YLL056C (uncharacterized protein)
- YOP1 (Yop1p)
